Organism: Drosophila melanogaster
Source: Gene Ontology annotations
Aspect: biological process
Evidence codes: IBA biological aspect of ancestor; IMP mutant phenotype

Genes annotated directly (5):
- Sumo (Small ubiquitin like modifier): involved in, IMP PMID:22699913
- Ulp1 (Ulp1): involved in, IMP PMID:22699913
- velo (veloren): involved in, IMP PMID:22699913
- CG14043 (uncharacterized protein): involved in, IBA
- pira (pirate): involved in, IMP PMID:22699913

GO term: central nervous system projection neuron axonogenesis
Generation of a long process of a CNS neuron, that carries efferent (outgoing) action potentials from the cell body towards target cells in a different central nervous system region.
Identifier: GO:0021952
Parent terms: is a central nervous system neuron axonogenesis
